Organism: Mus musculus
Source: Gene Ontology annotations
Aspect: biological process
Evidence codes: IEA electronic annotation; IMP mutant phenotype

Genes annotated directly (6):
- Kif16b (kinesin family member 16B): involved in, IMP PMID:21238925
- Hnf1a (HNF1 homeobox A): involved in, IEA
- Atoh8 (atonal bHLH transcription factor 8): involved in, IMP PMID:18560595
- Nodal (nodal growth differentiation factor): involved in, IEA
- Hnf1b (HNF1 homeobox B): involved in, IEA
- Arid1a (AT-rich interaction domain 1A): acts upstream of or within, IMP PMID:18448678

Further genes annotated to more specific terms (112):
Itgav, Lamb1, Dkk1, Htt, Fn1, Lamb3, Ctr9, Epha2, Ahdc1, Pou5f1, Kdm6b, Bmp7, Hsbp1, Nf2, Eya1, Smad2, Ext2, Elf5, Hmga2, Acvr1, Col12a1, Dusp5, Prkaca, Itgb1, Axin1,
Dusp1, Hoxa11, Gata4, Inhba, Sox7, Dusp2, Cdc73, Six2, Twsg1, Tlx2, Epb41l5, Setd2, Srf, Msgn1, Macf1, Gata6, Nog, Apela, Prkar1a, Nr4a3, Mmp9, Itgb3, Tnrc6c, Bmpr2, Ecsit,
Smad1, Foxc2, Hand1, Nanog, Dusp4, Itga5, Itga2, Col4a2, Snai1, Sox17, Txnrd1, Col11a1, Mmp14, Itga3, Mesp2, Chrd, Paf1, Tbx19, Wls, Eomes, Rtf1, Tbx6, Mesp1, Mmp15, Foxc1,
Wnt3a, Pofut2, Col8a1, Bmp4, Wnt11, Pax2, Foxa2, Ets2, Mmp2, Vtn, Brd3, Wnt5a, Smad3, Ctnnb1, Col6a1, Exoc4, Armc5, Itga8, Crb2, Kdm6a, Gpi1, Lhx1, Scx, Mmp8, Lef1,
Sox2, Mixl1, Foxf1, Ep300, Taf10, Etv2, Wnt3, Leo1, Bmpr1a, Tal1, T, Lama3

GO term: formation of primary germ layer
The formation of the ectoderm, mesoderm and endoderm during gastrulation.
Identifier: GO:0001704
Parent terms: is a anatomical structure formation involved in morphogenesis; part of gastrulation
Child terms with annotated genes: ectoderm formation (5); endoderm formation (49); mesoderm formation (72); cell fate commitment involved in formation of primary germ layer (24)
